ATPase-coupled arsenite transmembrane transporter activity
Dictyostelium discoideum, Gene Ontology annotations

Enables the transfer of a solute or solutes from one side of a membrane to the other according to the reaction: ATP + H2O + arsenite(in) = ADP + phosphate + arsenite(out).

Identifier: GO:0015446
Synonyms: arsenite transporting ATPase activity
Parent terms: is a ATPase-coupled transmembrane transporter activity; is a arsenate ion transmembrane transporter activity
Aspect: molecular function
Evidence codes: IGC genomic context

Genes annotated directly (1):
- arsB (arsenite transport subunit B): enables, IGC PMID:12456012
